Gene list: regulation of receptor-mediated endocytosis
Species: Homo sapiens
Database: Harmonizome dataset GO Biological Process Annotations 2015
Description: Any process that modulates the frequency, rate or extent of receptor mediated endocytosis, the uptake of external materials by cells, utilizing receptors to ensure specificity of transport. (Gene Ontology, GO_0048259)
Link: http://amigo.geneontology.org/amigo/term/GO:0048259
Set type: biological process

Genes (63):
- CCL19 (C-C motif chemokine ligand 19)
- PIK3CB (phosphatidylinositol-4,5-bisphosphate 3-kinase catalytic subunit beta)
- ATAD1 (ATPase family AAA domain containing 1)
- NTF3 (neurotrophin 3)
- ATXN2 (ataxin 2)
- CAV3 (caveolin 3)
- SH3GL2 (SH3 domain containing GRB2 like 2, endophilin A1)
- ANGPT1 (angiopoietin 1)
- CBL (Cbl proto-oncogene)
- HIP1 (huntingtin interacting protein 1)
- SRC (SRC proto-oncogene, non-receptor tyrosine kinase)
- APOA5 (apolipoprotein A5)
- ANXA2 (annexin A2)
- APOC2 (apolipoprotein C2)
- GH1 (growth hormone 1)
- DLG4 (discs large MAGUK scaffold protein 4)
- AHI1 (Abelson helper integration site 1)
- SNAP91 (synaptosome associated protein 91)
- PCSK9 (proprotein convertase subtilisin/kexin type 9)
- DNAJC6 (DnaJ heat shock protein family (Hsp40) member C6)
- RAB21 (RAB21, member RAS oncogene family)
- VTN (vitronectin)
- SELE (selectin E)
- APOC3 (apolipoprotein C3)
- DKK1 (dickkopf Wnt signaling pathway inhibitor 1)
- PPT1 (palmitoyl-protein thioesterase 1)
- SGIP1 (SH3GL interacting endocytic adaptor 1)
- RAC1 (Rac family small GTPase 1)
- ARF1 (ARF GTPase 1)
- ARRB1 (arrestin beta 1)
- ARRB2 (arrestin beta 2)
- SERPINE1 (serpin family E member 1)
- VEGFA (vascular endothelial growth factor A)
- TNK2 (tyrosine kinase non receptor 2)
- GREM1 (gremlin 1, DAN family BMP antagonist)
- WNT3A (Wnt family member 3A)
- DRD2 (dopamine receptor D2)
- DAB2 (DAB adaptor protein 2)
- PICK1 (protein interacting with PRKCA 1)
- SFRP4 (secreted frizzled related protein 4)
- SYNJ2BP (synaptojanin 2 binding protein)
- CD63 (CD63 molecule)
- APOC1 (apolipoprotein C1)
- ARF6 (ARF GTPase 6)
- MTMR2 (myotubularin related protein 2)
- PROM2 (prominin 2)
- PICALM (phosphatidylinositol binding clathrin assembly protein)
- HNRNPK (heterogeneous nuclear ribonucleoprotein K)
- UNC119 (unc-119 lipid binding chaperone)
- BICD1 (BICD cargo adaptor 1)
- SCYL2 (SCY1 like pseudokinase 2)
- RSPO1 (R-spondin 1)
- WASL (WASP like actin nucleation promoting factor)
- CCL21 (C-C motif chemokine ligand 21)
- NEDD4L (NEDD4 like E3 ubiquitin protein ligase)
- LDLRAP1 (low density lipoprotein receptor adaptor protein 1)
- AAK1 (AP2 associated kinase 1)
- SMAP1 (small ArfGAP 1)
- TBC1D5 (TBC1 domain family member 5)
- LRRTM1 (leucine rich repeat transmembrane neuronal 1)
- RABGEF1 (RAB guanine nucleotide exchange factor 1)
- LRRTM2 (leucine rich repeat transmembrane neuronal 2)
- MAGI2 (membrane associated guanylate kinase, WW and PDZ domain containing 2)
